# familial hyperinsulinemic hypoglycemia 6

Organism: Xenopus tropicalis
Source: Alliance of Genome Resources disease annotations
Evidence codes: IEA electronic annotation

A hyperinsulinemic hypoglycemia characterized by autosomal dominant inheritance of excessive insulin secretion, asymptomatic hyperammonemia and episodes of hypoglycemia induced by fasting or protein rich meals that has material basis in mutation in the GLUD1 gene on chromosome 10q23.3.

Associated genes (1):
- glud1 (glutamate dehydrogenase 1): implicated via orthology, IEA based on GLUD1 (Hsa)

Identifier: DOID:0070217
Synonyms: GLUD1-RELATED CONDITION; HHF6; HI/HA syndrome; hyperinsulinism-hyperammonemia syndrome
Parent terms: is a autosomal dominant disease; is a hyperinsulinemic hypoglycemia
